Organism: Canis lupus familiaris
Source: Gene Ontology annotations
Aspect: biological process
Evidence codes: IBA biological aspect of ancestor; IEA electronic annotation

Genes annotated directly (1):
- A0A8I3PSY6: involved in, IBA

Genes annotated directly: involved in, IEA (5):
- AK1 (adenylate kinase 1)
- AK2 (adenylate kinase 2)
- AK3 (adenylate kinase 3)
- AK4 (adenylate kinase 4)
- LOC102157398 (GTP:AMP phosphotransferase AK3, mitochondrial-like)

GO term: ADP biosynthetic process
The chemical reactions and pathways resulting in the formation of ADP, adenosine 5'-diphosphate.
Identifier: GO:0006172
Synonyms: ADP anabolism; ADP biosynthesis; ADP formation; ADP synthesis
Parent terms: is a purine ribonucleotide biosynthetic process; is a purine ribonucleoside diphosphate biosynthetic process; is a ADP metabolic process
